# purine ribonucleoside salvage

Organism: Candida dubliniensis CD36
Source: Gene Ontology annotations
Aspect: biological process
Evidence codes: IEA electronic annotation

Any process which produces a purine nucleoside from derivatives of it, without de novo synthesis.

Genes annotated directly (1):
- ADO1 (adenosine kinase): acts upstream of or within, IEA

Identifier: GO:0006166
Parent terms: is a purine-containing compound salvage; is a nucleoside salvage; is a purine ribonucleoside biosynthetic process
